microRNA set: GO0007015 actin filament organization
Species: Homo sapiens
Database: miEAA, miRWalk GO mature

microRNAs (85):
- hsa-miR-451a
- hsa-miR-17-5p
- hsa-miR-143-3p
- hsa-miR-184
- hsa-miR-744-5p
- hsa-miR-193b-3p
- hsa-miR-484
- hsa-miR-320a-3p
- hsa-miR-29a-3p
- hsa-let-7b-5p
- hsa-miR-34b-3p
- hsa-miR-200b-3p
- hsa-miR-326
- hsa-miR-15a-5p
- hsa-let-7d-5p
- hsa-miR-20a-5p
- hsa-miR-1-3p
- hsa-miR-155-5p
- hsa-miR-34a-5p
- hsa-miR-615-3p
- hsa-miR-153-3p
- hsa-miR-93-5p
- hsa-miR-10a-5p
- hsa-miR-215-5p
- hsa-miR-136-5p
- hsa-miR-365a-3p
- hsa-miR-186-5p
- hsa-miR-181a-5p
- hsa-miR-222-3p
- hsa-miR-324-3p
- hsa-miR-423-5p
- hsa-miR-181c-5p
- hsa-miR-195-5p
- hsa-miR-25-3p
- hsa-miR-26b-5p
- hsa-miR-205-5p
- hsa-miR-15b-5p
- hsa-miR-96-5p
- hsa-miR-7-5p
- hsa-miR-505-5p
- hsa-miR-200c-3p
- hsa-miR-375-3p
- hsa-miR-128-3p
- hsa-miR-148a-3p
- hsa-miR-196b-5p
- hsa-miR-181d-5p
- hsa-miR-23b-3p
- hsa-miR-630
- hsa-miR-27b-3p
- hsa-miR-181b-5p
- hsa-miR-92b-3p
- hsa-miR-98-5p
- hsa-miR-30a-5p
- hsa-miR-1260b
- hsa-miR-204-5p
- hsa-miR-18a-3p
- hsa-miR-125b-5p
- hsa-miR-324-5p
- hsa-miR-24-2-5p
- hsa-miR-423-3p
- hsa-miR-192-5p
- hsa-miR-877-3p
- hsa-miR-29c-3p
- hsa-miR-148b-3p
- hsa-miR-92a-3p
- hsa-miR-182-5p
- hsa-miR-34c-5p
- hsa-miR-103a-3p
- hsa-miR-449a
- hsa-miR-296-5p
- hsa-miR-24-3p
- hsa-miR-221-3p
- hsa-miR-335-5p
- hsa-miR-671-5p
- hsa-miR-16-5p
- hsa-miR-29b-3p
- hsa-miR-429
- hsa-miR-34b-5p
- hsa-miR-196a-5p
- hsa-let-7a-5p
- hsa-miR-124-3p
- hsa-miR-122-5p
- hsa-miR-149-5p
- hsa-miR-21-5p
- hsa-miR-1301-3p
